Set: superior cervical ganglion
Species: Homo sapiens
Database: Harmonizome dataset TISSUES Experimental Tissue Protein Expression Evidence Scores
Description: The uppermost ganglion on the sympathetic trunk, lying behind the internal carotid artery and in front of the second and third cervical vertebrae; it gives rise to postganglionic fibers to the heart via cervical cardiac nerves, to the pharyngeal plexus and thence to the larynx and pharynx, and to the head via the external and internal carotid plexuses. (BRENDA Tissue and Enzyme Source Ontology, BTO_0001325)
Set type: tissue
Association: protein-tissue associations by integrating evidence from experimental studies
Measurement: association by data aggregation

Genes (10):
- RPL37A (ribosomal protein L37a)
- TMSB4XP8 (TMSB4X pseudogene 8)
- VIM (vimentin)
- RPS18 (ribosomal protein S18)
- RPL41 (ribosomal protein L41)
- UBC (ubiquitin C)
- APOD (apolipoprotein D)
- S100A10 (S100 calcium binding protein A10)
- TMSB4X (thymosin beta 4 X-linked)
- TPT1 (tumor protein, translationally-controlled 1)
